# SODIUM LAURYL SULFATE

Organism: Homo sapiens
Source: Probes & Drugs

Targets (8):
- RECQL (RecQ like helicase): biochemical pActivity 4.4
- HPGD (15-hydroxyprostaglandin dehydrogenase): biochemical pActivity 4.95
- EPHX2 (epoxide hydrolase 2): biochemical pActivity 5.26
- ALB (albumin): binding agent
- LEF: biochemical pActivity 7.0
- GLA (galactosidase alpha): biochemical pActivity 4.4
- MAPK1 (mitogen-activated protein kinase 1): biochemical pActivity 4.4
- TSHR (thyroid stimulating hormone receptor): biochemical pActivity 4.4
